Organism: Xenopus tropicalis
Source: Alliance of Genome Resources disease annotations
Evidence codes: IEA electronic annotation

Associated genes (1):
- cfap54 (cilia and flagella associated protein 54): implicated via orthology, IEA based on CFAP54 (Hsa)

Disease: primary ciliary dyskinesia 54
A primary ciliary dyskinesia characterized by a mild respiratory phenotype including rhinitis, sinusitis, asthma, and bronchiectasis that has material basis in compound heterozygous mutation in the CFAP54 gene on chromosome 12q23. Some abnormalities of spermatozoa have been reported, but their effect on male fertility is unclear.
Identifier: DOID:0070767
Synonyms: CILD54
Parent terms: is a autosomal recessive disease; is a primary ciliary dyskinesia
